# rno03018 RNA degradation

Organism: Rattus norvegicus
Source: miEAA, miRWalk Pathways mature

microRNAs (1):
- rno-miR-1-3p
